GO term: U2-type catalytic step 2 spliceosome
Species: Arabidopsis thaliana
Database: Gene Ontology annotations
Description: A spliceosomal complex that contains the U2, U5 and U6 snRNPs bound to a splicing intermediate in which the first catalytic cleavage of the 5' splice site has occurred. The precise subunit composition differs significantly from that of the catalytic step 1, or activated, spliceosome, and includes many proteins in addition to those found in the U2, U5 and U6 snRNPs.
Identifier: GO:0071007
Synonyms: major catalytic step 2 spliceosome
Parent terms: is a U2-type spliceosomal complex; is a catalytic step 2 spliceosome
Aspect: cellular component
Evidence codes: IBA biological aspect of ancestor

Genes annotated directly: part of, IBA (10):
AT3G51110, MAC5C, AT5G28740, MAC5A, AT5G25230, MEE5, MAC5B, AT5G41770, AT3G13210, AT5G45990
